TCMDC-125142
Homo sapiens, DGIdb

Targets (5):
- GLP1R (glucagon like peptide 1 receptor): DTC
- GMNN (geminin DNA replication inhibitor): DTC
- IDH1 (isocitrate dehydrogenase (NADP(+)) 1): DTC
- SLC5A7 (solute carrier family 5 member 7): DTC
- SMAD3 (SMAD family member 3): DTC
